Organism: Canis lupus familiaris
Source: Gene Ontology annotations
Aspect: molecular function
Evidence codes: IEA electronic annotation

Genes annotated directly (1):
- GIP: enables, IEA

GO term: gastric inhibitory polypeptide receptor binding
Binding to a gastric inhibitory polypeptide receptor.
Identifier: GO:0031767
Parent terms: is a G protein-coupled receptor binding
